GO term: tetrapyrrole biosynthetic process
Species: Bos taurus
Database: Gene Ontology annotations
Description: The chemical reactions and pathways leading to the formation of tetrapyrroles, natural pigments containing four pyrrole rings joined by one-carbon units linking position 2 of one pyrrole ring to position 5 of the next.
Identifier: GO:0033014
Synonyms: tetrapyrrole anabolism; tetrapyrrole biosynthesis; tetrapyrrole formation; tetrapyrrole synthesis
Parent terms: is a biosynthetic process; is a tetrapyrrole metabolic process
Child terms with annotated genes: porphyrin-containing compound biosynthetic process (17)
Aspect: biological process
Evidence codes: IEA electronic annotation

Genes annotated directly: involved in, IEA (5):
- ALAD (aminolevulinate dehydratase)
- ALAS1 (5'-aminolevulinate synthase 1)
- ALAS2 (5'-aminolevulinate synthase 2)
- HMBS (hydroxymethylbilane synthase)
- UROS (uroporphyrinogen III synthase)

Further genes annotated to more specific terms (12):
RSAD1, FLVCR1, ATP5IF1, ABCB10, UROD, PGRMC1, PPOX, COX15, TMEM14C, CPOX, FECH, COX10
